MP_LYMPHANGIECTASIS
Mus musculus, MSigDB 2026.2.Mm, Mammalian Phenotype Ontology

stretched or widened aperture of the luminal space of one or more of the lymphatic vessels

Exact source: MP:0004038

Members (11):
Lpar4 Gdf2 Pdpn Ube3b Antxr2 Heg1 Elk3 Ptger4 Tbx1 Lyve1 Foxc2
